Sparse or absent eyelashes
Homo sapiens, DisGeNET, all sources

UMLS: C3551431
Class: Finding

Score 0.1 to 0.3 (13):
- BRAF (B-Raf proto-oncogene, serine/threonine kinase)
- DSC3 (desmocollin 3)
- KRAS (KRas proto-oncogene, GTPase)
- LMNA (lamin A/C)
- MAP2K1 (mitogen-activated protein kinase kinase 1)
- MAP2K2 (mitogen-activated protein kinase kinase 2)
- RPL21 (ribosomal protein L21)
- SNRPE (small nuclear ribonucleoprotein polypeptide E)
- ZMPSTE24 (zinc metallopeptidase STE24)
- RIPK4 (receptor interacting serine/threonine kinase 4)
- HR (HR lysine demethylase and nuclear receptor corepressor)
- EPS8L3 (EPS8 signaling adaptor L3)
- TWIST2 (twist family bHLH transcription factor 2)
